beta6
Homo sapiens, Harmonizome dataset GeneRIF Biological Term Annotations

Set type: biological term
Association: gene-biological term associations from literature-supported statements describing functions of genes
Measurement: association by literature curation

Genes (13):
- CD46 (CD46 molecule)
- ERG28 (ergosterol biosynthesis 28 homolog)
- ETS1 (ETS proto-oncogene 1, transcription factor)
- F3 (coagulation factor III, tissue factor)
- FYN (FYN proto-oncogene, Src family tyrosine kinase)
- HBB (hemoglobin subunit beta)
- ITGB1 (integrin subunit beta 1)
- ITGB6 (integrin subunit beta 6)
- LDLRAP1 (low density lipoprotein receptor adaptor protein 1)
- MMP3 (matrix metallopeptidase 3)
- MMP9 (matrix metallopeptidase 9)
- S100A7 (S100 calcium binding protein A7)
- VWF (von Willebrand factor)
